protein folding chaperone
Xenopus tropicalis, Gene Ontology annotations

Binding to a protein or a protein-containing complex to assist the protein folding process.

Identifier: GO:0044183
Synonyms: protein binding involved in protein folding
Parent terms: is a molecular_function
Child terms with annotated genes: ATP-dependent protein folding chaperone (15)
Aspect: molecular function
Evidence codes: IBA biological aspect of ancestor; IEA electronic annotation; ISS sequence or structural similarity

Genes annotated directly (4):
- cdc123 (cell division cycle 123): enables, ISS
- hspe1 (heat shock protein family E (Hsp10) member 1): enables, IEA
- ric8a (RIC8 guanine nucleotide exchange factor A): enables, ISS
- wdr83os (WD repeat domain 83 opposite strand): enables, IEA; IBA

Genes annotated directly: enables, IBA (17):
- fkbp8 (FKBP prolyl isomerase 8)
- hsp70 (heat shock 70kDa protein)
- hspa13 (heat shock protein family A (Hsp70) member 13)
- hspa1a (heat shock protein family A (Hsp70) member 1A)
- hspa1b (heat shock protein family A (Hsp70) member 1B)
- hspa1l (heat shock protein family A (Hsp70) member 1 like)
- hspa2 (heat shock protein family A (Hsp70) member 2)
- hspa5 (heat shock protein family A (Hsp70) member 5)
- hspa8 (heat shock protein family A (Hsp70) member 8)
- hspa9 (heat shock protein family A (Hsp70) member 9)
- LOC100492768 (peptidyl-prolyl cis-trans isomerase FKBP8)
- lyrm7 (LYR motif containing 7)
- pbdc1 (polysaccharide biosynthesis domain containing 1)
- pdcl3 (phosducin like 3)
- pfdn1 (prefoldin subunit 1)
- pfdn2 (prefoldin subunit 2)
- tsc1 (TSC complex subunit 1)

Further genes annotated to more specific terms (15):
cct2, cct3, cct4, cct5, cct6a, cct7, cct8, clpx, hsp90aa1, hsp90aa1.2, hsp90ab1, hsp90b1, hspd1, tcp1, trap1
